# endometrium hyperplasia

Organism: Mus musculus (genes given as human orthologs)
Source: Harmonizome dataset MPO Gene-Phenotype Associations
Set type: phenotype
Association: gene-phenotype associations from phenotyping studies of knockout mice
Measurement: association by various assays depending on phenotype

overdevelopment or increased size, usually due an increased number of cells, of the glandular mucous membrane lining of the uterine cavity that is hormonally responsive during the estrous/menstrual cycle and during pregnancy (Mammalian Phenotype Ontology, MP_0009092)

Genes (11):
- AFP (alpha fetoprotein)
- BRCA1 (BRCA1 DNA repair associated)
- CABLES1 (Cdk5 and Abl enzyme substrate 1)
- CDKN1B (cyclin dependent kinase inhibitor 1B)
- CHD2 (chromodomain helicase DNA binding protein 2)
- CHST10 (carbohydrate sulfotransferase 10)
- CYP11B2 (cytochrome P450 family 11 subfamily B member 2)
- ERRFI1 (ERBB receptor feedback inhibitor 1)
- ESR1 (estrogen receptor 1)
- MCM8 (minichromosome maintenance 8 homologous recombination repair factor)
- PTEN (phosphatase and tensin homolog)

Link: http://www.informatics.jax.org/searches/Phat.cgi?id=MP:0009092
